Organism: Rattus norvegicus
Source: Rat Genome Database disease ontology annotations
Evidence codes: ISO sequence orthology; ISS sequence or structural similarity

Genes annotated directly (5):
- Gpc3 (glypican 3): ISO from CTD; ISO from OMIM; ISO from ClinVar PMID:10402475; 2 more
- Gpc4 (glypican 4): ISO from ClinVar PMID:25741868
- Med12 (mediator complex subunit 12): ISO from ClinVar PMID:25741868
- Ofd1 (Ofd1 centriole and centriolar satellite protein): ISO from ClinVar PMID:12595504
- Retsat (retinol saturase): ISO from CTD PMID:19139408

Disease: Simpson-Golabi-Behmel syndrome type 1
A syndrome characterized by pre- and postnatal overgrowth and craniofacial, skeletal, cardiac and renal abnormalities and has material basis in mutation in the gene encoding glypican-3 (GPC3) on chromosome Xq26.
Identifier: DOID:0060248
Synonyms: bulldog syndrome; DGSX; DGSX Golabi-Rosen syndrome; dysplasia gigantism syndrome, X-linked; Golabi-Rosen syndrome; mental retardation-overgrowth syndrome
Parent terms: is a X-linked recessive disease; is a intellectual disability; is a congenital heart disease; is a syndrome; is a Cardiac Arrhythmias; is a Gigantism
